outer kinetochore
Caenorhabditis elegans, Gene Ontology annotations

The region of a kinetochore most external to centromeric DNA; this outer region mediates kinetochore-microtubule interactions.

Identifier: GO:0000940
Synonyms: condensed chromosome outer kinetochore; condensed nuclear chromosome outer kinetochore; outer kinetochore of condensed chromosome; outer kinetochore of condensed nuclear chromosome
Parent terms: is a protein-containing complex; part of kinetochore
Child terms with annotated genes: MIS12/MIND type complex (8); Ndc80 complex (4)
Aspect: cellular component
Evidence codes: IBA biological aspect of ancestor; IDA direct assay; ISS sequence or structural similarity

Genes annotated directly (3):
- bub-1 (Mitotic checkpoint serine/threonine-protein kinase bub-1): part of, ISS
- knl-1 (Outer kinetochore KNL1 complex subunit knl-1): part of, IDA PMID:16273096
- ska-1 (SKA complex subunit 1): part of, IBA

Further genes annotated to more specific terms (12):
kbp-1 kbp-4 him-10 kbp-3 kbp-2 him-1 ndc-80 scc-3 scc-1 knl-3 mis-12 smc-3
